# mitotic chromosome condensation (GO:0007076)

Organism: Drosophila melanogaster
Source: FlyEnrichr library GO Biological Process 2018
Set type: genes annotated to a Gene Ontology biological process

Genes (24):
aub, aurB, barr, Cap-D2, Cap-D3, Cap-G, corto, eIF4E1, glu, Invadolysin, Mink, neb, Nipped-B, Orc2, Orc5, prod, RfC4, Slbp, sls, spn-E, Su(var)2-HP2, Top2, vas, Yeti
